Organism: Rattus norvegicus
Source: Rat Genome Database disease ontology annotations
Evidence codes: ISO sequence orthology

Genes annotated directly (1):
- Hao1 (hydroxyacid oxidase 1): ISO from ClinVar; ISO from OMIM

Disease: isolated glycolic aciduria
A carbohydrate metabolic disorder that is characterized by markedly elevated urinary and plasma glycolate without further metabolic disease consequences and that has material basis in homozygous mutation in the HAO1 gene on chromosome 20p12.
Identifier: DOID:0081464
Parent terms: is a carbohydrate metabolic disorder
